Set: PMC3181269__F1
Species: Homo sapiens
Database: Harmonizome dataset PFOCR Pathway Figure Associations 2024
Description: Mammalian Triacylglycerol Metabolism: Synthesis, Lipolysis and Signaling (Pathway Figure Optical Character Recognition, )
Study: PMC3181269
Link: https://pfocr.wikipathways.org/figures/PMC3181269__F1.html
Set type: pathway
Association: protein-pathway associations extracted from figures in published literature
Measurement: association by literature curation

Genes (12):
AGPAT1 AGPAT2 AGPAT3 DGAT1 DGAT2 GPAT2 GPAT3 GPAT4 LPA MGAT1 MGAT2 PC
